Organism: Homo sapiens
Source: Harmonizome dataset GO Biological Process Annotations 2023
Set type: biological process
Association: gene-biological process associations from curated gene annotations
Measurement: association by literature curation

Genes (40):
VCP, BAK1, BCL2, PID1, SLC25A36, ATP5IF1, PPA2, SLC25A33, ABL1, STOX1, PRELID1, NDUFS1, CCN6, MAPT, PRDX3, TUSC2, PARK7, MTLN, ABCD1, AKT2, ARL6IP5, OPRD1, LRRK2, HEBP2, UBB,
PYCR1, SLC4A11, SPART, PMAIP1, BAD, BAX, AKT1, TCL1A, PINK1, SOD1, BCL2L1, RTL10, RNF122, PIP5KL1, BCO2

Gene list: regulation of mitochondrial membrane potential
Any process that modulates the establishment or extent of the mitochondrial membrane potential, the electric potential existing across the mitochondrial membrane arising from charges in the membrane itself and from the charges present in the media on either side of the membrane. (Gene Ontology, GO_0051881)
Link: http://amigo.geneontology.org/amigo/term/GO_0051881
